calcium- and calmodulin-dependent protein kinase complex
Homo sapiens, Enrichr library Jensen COMPARTMENTS

Set type: proteins located in a subcellular compartment
Resource: http://compartments.jensenlab.org/

Genes (158):
CPEB1, CREB1, CXCL13, FGF22, STAU1, DCX, FZD2, ANKS1B, CAMK1D, CATSPER1, CAMK2A, CD244, ARVCF, EGR1, SLC47A1, SRC, GPHN, MICU2, TRPV4, MECP2, IGF2BP1, DLG4, CAMK2G, ECE2, CFLAR,
NEUROD1, GARS1, P2RX3, PEA15, PRKACA, CAMK2D, BDNF, HAT1, DLG2, KIRREL2, HRC, PRKG2, PLAA, CACNA1E, CALM3, APBA1, MAPK3, RYR2, EIF4EBP1, SYNGAP1, STX1A, ITPR3, CAMK1, PICK1, FEZ2,
PSEN1, MPDZ, UBE2N, SUMO2, GRIA1, SETDB1, CACNG2, DLGAP1, KLK8, RBM10, PAK5, CAMK2B, GRIN2A, HDAC5, CBARP, TRDN, ARC, CALM2, KCNJ14, PVALB, XRN2, CPEB4, WNT5A, GRM1, CASK,
FGF12, RAPGEF3, NCAM2, AAK1, DCLK1, GRIA2, ITGB1BP1, SLC2A4, FZD5, TRPV3, TAOK1, SYT1, HSA-MIR-138-5P, KCNJ8, GAP43, SARDH, RYK, PFN2, PIK3C3, TUBGCP4, CACNA1C, MYL7, CAMK4, EPHB1, TRPM2,
NTRK2, STC1, GRIN2B, LRRC7, ITPR1, STMN2, AKT1, SHANK3, PPP1R1A, RAPGEF4, TUBGCP3, CATSPER2, FOS, PPP3CA, LYPLA1, PTPA, PADI2, MAP2, PPARGC1A, KIF17, PAK6, GJD2, EFNA4, PTK2, PRAG1,
CTNNB1, PRRC2B, FBXO43, GRIA3, ATF2, CAMKK2, RPL10A, PARN, DLG1, CPEB2, MOV10, ROR2, UCN2, DNPH1, NLK, SYP, ALG3, SYN1, TENT2, DLG3, EARS2, TPD52, CALM1, CAMK2N2, HDAC4,
HSA-MIR-130A-3P, CASP10, KCND2, UPF3B, TAB2, FGF23, XK, WNT5B
